Kinase: TGFBR2 (transforming growth factor beta receptor 2)
Species: Homo sapiens
Database: KEA3, HIPPIE library
Content: binding partners from HIPPIE

Interacting proteins (119):
- ACOT8 (acyl-CoA thioesterase 8)
- ACVR1 (activin A receptor type 1)
- ACVR1B (activin A receptor type 1B)
- ACVR2A (activin A receptor type 2A)
- ACVR2B (activin A receptor type 2B)
- ACVRL1 (activin A receptor like type 1)
- AP2A1 (adaptor related protein complex 2 subunit alpha 1)
- AP2B1 (adaptor related protein complex 2 subunit beta 1)
- AP2M1 (adaptor related protein complex 2 subunit mu 1)
- APP (amyloid beta precursor protein)
- ARHGEF6 (Rac/Cdc42 guanine nucleotide exchange factor 6)
- ARHGEF7 (Rho guanine nucleotide exchange factor 7)
- BMPR1A (bone morphogenetic protein receptor type 1A)
- BMPR1B (bone morphogenetic protein receptor type 1B)
- CBL (Cbl proto-oncogene)
- CCNB1 (cyclin B1)
- CCNB2 (cyclin B2)
- CD320 (CD320 molecule)
- CD44 (CD44 molecule (IN blood group))
- CDC42 (cell division cycle 42)
- CDC6 (cell division cycle 6)
- CLU (clusterin)
- CRIPTO (cripto, EGF-CFC family member)
- CTDNEP1 (CTD nuclear envelope phosphatase 1)
- CTNNB1 (catenin beta 1)
- DAB2 (DAB adaptor protein 2)
- DAXX (death domain associated protein)
- DIP2A (DIP2 acetate--CoA ligase A)
- DYNLT4 (dynein light chain Tctex-type 4)
- EGF (epidermal growth factor)
- EHD4 (EH domain containing 4)
- EIF3I (eukaryotic translation initiation factor 3 subunit I)
- ENG (endoglin)
- ERBB2 (erb-b2 receptor tyrosine kinase 2)
- FAM171A2 (family with sequence similarity 171 member A2)
- FANCC (FA complementation group C)
- FBXO34 (F-box protein 34)
- FGFR1 (fibroblast growth factor receptor 1)
- FMN2 (formin 2)
- FN1 (fibronectin 1)
- FSTL1 (follistatin like 1)
- GOPC (golgi associated PDZ and coiled-coil motif containing)
- HSP90AA1 (heat shock protein 90 alpha family class A member 1)
- IQGAP1 (IQ motif containing GTPase activating protein 1)
- JAK1 (Janus kinase 1)
- KCNK18 (potassium two pore domain channel subfamily K member 18)
- LRG1 (leucine rich alpha-2-glycoprotein 1)
- LRP10 (LDL receptor related protein 10)
- LSR (lipolysis stimulated lipoprotein receptor)
- MAP2K1 (mitogen-activated protein kinase kinase 1)
- MAP3K7 (mitogen-activated protein kinase kinase kinase 7)
- MARCHF7 (membrane associated ring-CH-type finger 7)
- MED12 (mediator complex subunit 12)
- MFAP3 (microfibril associated protein 3)
- MYADM (myeloid associated differentiation marker)
- NDFIP1 (Nedd4 family interacting protein 1)
- NEDD4L (NEDD4 like E3 ubiquitin protein ligase)
- NOS3 (nitric oxide synthase 3)
- NRP1 (neuropilin 1)
- NRP2 (neuropilin 2)
- OSR1 (odd-skipped related transcription factor 1)
- OXSR1 (oxidative stress responsive kinase 1)
- PAK1 (p21 (RAC1) activated kinase 1)
- PDGFRA (platelet derived growth factor receptor alpha)
- PEG10 (paternally expressed 10)
- PIK3CB (phosphatidylinositol-4,5-bisphosphate 3-kinase catalytic subunit beta)
- PIK3R1 (phosphoinositide-3-kinase regulatory subunit 1)
- PIK3R2 (phosphoinositide-3-kinase regulatory subunit 2)
- PIK3R3 (phosphoinositide-3-kinase regulatory subunit 3)
- PKN2 (protein kinase N2)
- PKN3 (protein kinase N3)
- PLEKHH3 (pleckstrin homology, MyTH4 and FERM domain containing H3)
- PML (PML nuclear body scaffold)
- PPP1R16B (protein phosphatase 1 regulatory subunit 16B)
- PPP2CB (protein phosphatase 2 catalytic subunit beta)
- PPP2R1B (protein phosphatase 2 scaffold subunit Abeta)
- PTPRF (protein tyrosine phosphatase receptor type F)
- PTPRS (protein tyrosine phosphatase receptor type S)
- RAB6A (RAB6A, member RAS oncogene family)
- RAB6B (RAB6B, member RAS oncogene family)
- RASSF1 (Ras association domain family member 1)
- RCVRN (recoverin)
- RELT (RELT TNF receptor)
- RIPK1 (receptor interacting serine/threonine kinase 1)
- RPS6KB1 (ribosomal protein S6 kinase B1)
- SBF1 (SET binding factor 1)
- SCUBE3 (signal peptide, CUB domain and EGF like domain containing 3)
- SERPINE1 (serpin family E member 1)
- SH3KBP1 (SH3 domain containing kinase binding protein 1)
- SHC1 (SHC adaptor protein 1)
- SMAD1 (SMAD family member 1)
- SMAD3 (SMAD family member 3)
- SMAD4 (SMAD family member 4)
- SMAD7 (SMAD family member 7)
- SMURF2 (SMAD specific E3 ubiquitin protein ligase 2)
- SNX6 (sorting nexin 6)
- SP1 (Sp1 transcription factor)
- SPSB1 (splA/ryanodine receptor domain and SOCS box containing 1)
- STRAP (serine/threonine kinase receptor associated protein)
- TERT (telomerase reverse transcriptase)
- TGFB1 (transforming growth factor beta 1)
- TGFB1I1 (transforming growth factor beta 1 induced transcript 1)
- TGFB2 (transforming growth factor beta 2)
- TGFB3 (transforming growth factor beta 3)
- TGFBR1 (transforming growth factor beta receptor 1)
- TGFBR2 (transforming growth factor beta receptor 2)
- TGFBR3 (transforming growth factor beta receptor 3)
- TGFBRAP1 (transforming growth factor beta receptor associated protein 1)
- TRADD (TNFRSF1A associated via death domain)
- TRAF4 (TNF receptor associated factor 4)
- TRAF6 (TNF receptor associated factor 6)
- TRAP1 (TNF receptor associated protein 1)
- TRIM25 (tripartite motif containing 25)
- TSC22D1 (TSC22 domain family member 1)
- TSSK1A (testis specific serine kinase 1A (pseudogene))
- TYK2 (tyrosine kinase 2)
- WDR44 (WD repeat domain 44)
- ZFYVE9 (zinc finger FYVE-type containing 9)
- ZNF510 (zinc finger protein 510)
